Organism: Drosophila melanogaster
Source: Gene Ontology annotations
Aspect: molecular function
Evidence codes: IEA electronic annotation

Genes annotated directly (1):
- Tdg (Thymine DNA glycosylase): enables, IEA

GO term: mismatch base pair DNA N-glycosylase activity
Catalysis of the removal of single bases present in mismatches by the cleavage the N-C1' glycosidic bond between the target damaged DNA base and the deoxyribose sugar. The reaction releases a free base and leaves an apurinic/apyrimidinic (AP) site.
Identifier: GO:0000700
Parent terms: is a DNA N-glycosylase activity
Child terms with annotated genes: pyrimidine-specific mismatch base pair DNA N-glycosylase activity (1)
